# Gata1 Gene

Organism: Homo sapiens
Source: Enrichr library Rare Diseases AutoRIF Gene Lists
Set type: genes associated with a disease
Resource: https://amp.pharm.mssm.edu/geneshot/

Genes (111):
- MYH9 (myosin heavy chain 9)
- CDK9 (cyclin dependent kinase 9)
- TAL1 (TAL bHLH transcription factor 1, erythroid differentiation factor)
- TFAP2C (transcription factor AP-2 gamma)
- CD33 (CD33 molecule)
- GATA4 (GATA binding protein 4)
- PAX5 (paired box 5)
- CD4 (CD4 molecule)
- MAF (MAF bZIP transcription factor)
- KLF1 (KLF transcription factor 1)
- CDKN1A (cyclin dependent kinase inhibitor 1A)
- GFI1 (growth factor independent 1 transcriptional repressor)
- LMO2 (LIM domain only 2)
- HEMGN (hemogen)
- BCL11A (BCL11 transcription factor A)
- GATA3 (GATA binding protein 3)
- MPO (myeloperoxidase)
- KIT (KIT proto-oncogene, receptor tyrosine kinase)
- FLI1 (Fli-1 proto-oncogene, ETS transcription factor)
- MAFK (MAF bZIP transcription factor K)
- RPS26 (ribosomal protein S26)
- ETS1 (ETS proto-oncogene 1, transcription factor)
- CDA (cytidine deaminase)
- POU2F1 (POU class 2 homeobox 1)
- SMARCA4 (SWI/SNF related BAF chromatin remodeling complex subunit ATPase 4)
- STAT1 (signal transducer and activator of transcription 1)
- PTPN11 (protein tyrosine phosphatase non-receptor type 11)
- FOS (Fos proto-oncogene, AP-1 transcription factor subunit)
- EPOR (erythropoietin receptor)
- PF4 (platelet factor 4)
- SACS (sacsin molecular chaperone)
- HDAC1 (histone deacetylase 1)
- UROS (uroporphyrinogen III synthase)
- HCFC1 (host cell factor C1)
- TFAP2A (transcription factor AP-2 alpha)
- CREBBP (CREB binding lysine acetyltransferase)
- CD38 (CD38 molecule)
- YY1 (YY1 transcription factor)
- SMAD1 (SMAD family member 1)
- BMP4 (bone morphogenetic protein 4)
- NPM1 (nucleophosmin 1)
- SP3 (Sp3 transcription factor)
- USF1 (upstream transcription factor 1)
- TGFB1 (transforming growth factor beta 1)
- NRAS (NRAS proto-oncogene, GTPase)
- ALAS2 (5'-aminolevulinate synthase 2)
- SPI1 (Spi-1 proto-oncogene)
- CBFA2T3 (CBFA2/RUNX1 partner transcriptional co-repressor 3)
- CD34 (CD34 molecule)
- EGR1 (early growth response 1)
- FLT3 (fms related receptor tyrosine kinase 3)
- LDB1 (LIM domain binding 1)
- BACH1 (BTB domain and CNC homolog 1)
- GATA1 (GATA binding protein 1)
- NANOG (Nanog homeobox)
- TNF (tumor necrosis factor)
- STAT3 (signal transducer and activator of transcription 3)
- MYC (MYC proto-oncogene, bHLH transcription factor)
- CEBPA (CCAAT enhancer binding protein alpha)
- F3 (coagulation factor III, tissue factor)
- TP53 (tumor protein p53)
- JAK2 (Janus kinase 2)
- CD14 (CD14 molecule)
- AHSP (alpha hemoglobin stabilizing protein)
- WT1 (WT1 transcription factor)
- CD7 (CD7 molecule)
- TCF3 (transcription factor 3)
- EP300 (EP300 lysine acetyltransferase)
- CASP3 (caspase 3)
- CEBPE (CCAAT enhancer binding protein epsilon)
- ZFPM2 (zinc finger protein, FOG family member 2)
- MAFB (MAF bZIP transcription factor B)
- GATA6 (GATA binding protein 6)
- GATA5 (GATA binding protein 5)
- TG (thyroglobulin)
- VEGFA (vascular endothelial growth factor A)
- ZFPM1 (zinc finger protein, FOG family member 1)
- CTCF (CCCTC-binding factor)
- HBB (hemoglobin subunit beta)
- CD19 (CD19 molecule)
- MYB (MYB proto-oncogene, transcription factor)
- IKZF1 (IKAROS family zinc finger 1)
- EPO (erythropoietin)
- TPO (thyroid peroxidase)
- GATA2 (GATA binding protein 2)
- CSF3R (colony stimulating factor 3 receptor)
- SRC (SRC proto-oncogene, non-receptor tyrosine kinase)
- NFE2 (nuclear factor, erythroid 2)
- REN (renin)
- SP1 (Sp1 transcription factor)
- BCL2L1 (BCL2 like 1)
- FOXA1 (forkhead box A1)
- RPS19 (ribosomal protein S19)
- SOX6 (SRY-box transcription factor 6)
- TFE3 (transcription factor binding to IGHM enhancer 3)
- BCL2 (BCL2 apoptosis regulator)
- MBP (myelin basic protein)
- BCR (BCR activator of RhoGEF and GTPase)
- RUNX1 (RUNX family transcription factor 1)
- KLF4 (KLF transcription factor 4)
- FAS (Fas cell surface death receptor)
- ERG (ETS transcription factor ERG)
- MPL (MPL proto-oncogene, thrombopoietin receptor)
- EBP (EBP cholestenol delta-isomerase)
- GFI1B (growth factor independent 1B transcriptional repressor)
- STAR (steroidogenic acute regulatory protein)
- PBX1 (PBX homeobox 1)
- NOTCH1 (notch receptor 1)
- ETS2 (ETS proto-oncogene 2, transcription factor)
- TF (transferrin)
- MECOM (MDS1 and EVI1 complex locus)
